GO term: sterol 14-demethylase activity
Species: Canis lupus familiaris
Database: Gene Ontology annotations
Description: Catalysis of the reaction: a 14alpha-methyl steroid + 3 O2 + 3 reduced [NADPH-hemoprotein reductase] = a delta14 steroid + formate + 4 H+ + 4 H2O + 3 oxidized [NADPH-hemoprotein reductase].
Identifier: GO:0008398
Parent terms: is a oxidoreductase activity, acting on paired donors, with incorporation or reduction of molecular oxygen, reduced flavin or flavoprotein as one donor, and incorporation of one atom of oxygen; is a demethylase activity
Aspect: molecular function
Evidence codes: IEA electronic annotation

Genes annotated directly (1):
- CYP51A1 (cytochrome P450 family 51 subfamily A member 1): enables, IEA
